Organism: Xenopus tropicalis
Source: Gene Ontology annotations
Aspect: biological process
Evidence codes: IBA biological aspect of ancestor

Genes annotated directly: involved in, IBA (5):
kcne1, kcnh2, kcnh6, LOC100496654, scn4b

Further genes annotated to more specific terms (1):
- rnf207 (ring finger protein 207)

GO term: regulation of ventricular cardiac muscle cell membrane repolarization
Any process that modulates the establishment or extent of a membrane potential in the polarizing direction towards the resting potential in a ventricular cardiomyocyte.
Identifier: GO:0060307
Synonyms: regulation of ventricular cardiac muscle cell repolarization; regulation of ventricular cardiomyocyte membrane repolarization
Parent terms: is a regulation of cardiac muscle cell membrane repolarization
Regulates: regulates ventricular cardiac muscle cell membrane repolarization
Child terms with annotated genes: regulation of membrane repolarization during ventricular cardiac muscle cell action potential (1)
